Organism: Homo sapiens
Source: Harmonizome dataset TISSUES Curated Tissue Protein Expression Evidence Scores
Set type: tissue
Association: protein-tissue associations by integrating evidence from manual literature curation
Measurement: association by literature curation

Genes (11):
ARID5A, EXOC4, FGFR1, GCLC, LTBP2, MTHFD1, SCFD1, TNFRSF10B, TNFRSF10C, TNFRSF10D, TUBB

Set: foreskin fibroblast cell line
